negative regulation of cell adhesion
Homo sapiens, miEAA, miRPathDB GO Biological process mature

microRNAs (29):
- hsa-miR-193a-3p
- hsa-miR-145-5p
- hsa-miR-155-5p
- hsa-miR-205-5p
- hsa-miR-301a-5p
- hsa-miR-153-3p
- hsa-miR-200a-3p
- hsa-miR-152-3p
- hsa-miR-135a-5p
- hsa-miR-143-3p
- hsa-miR-9-5p
- hsa-miR-663a
- hsa-miR-148a-3p
- hsa-miR-214-3p
- hsa-miR-125b-5p
- hsa-miR-200c-3p
- hsa-miR-31-5p
- hsa-miR-23a-3p
- hsa-miR-138-5p
- hsa-miR-27a-5p
- hsa-miR-200b-3p
- hsa-miR-6755-3p
- hsa-miR-3191-5p
- hsa-miR-1471
- hsa-miR-22-3p
- hsa-miR-326
- hsa-miR-21-5p
- hsa-miR-185-5p
- hsa-miR-199a-5p
